paracetamol
Homo sapiens, DrugCentral

Targets (14):
- CA1 (carbonic anhydrase 1): pKi 5; enzyme
- CA4 (carbonic anhydrase 4): pKi 4.94; enzyme
- PTGS2 (prostaglandin-endoperoxide synthase 2): inhibitor; mechanism of action; pIC50 4.31; enzyme
- CA9 (carbonic anhydrase 9): pKi 4.15; enzyme
- TRPV1 (transient receptor potential cation channel subfamily V member 1): opener; mechanism of action; ion channel
- MB (myoglobin): pIC50 5.64; unclassified
- CNR1 (cannabinoid receptor 1): agonist; mechanism of action; gpcr
- CA7 (carbonic anhydrase 7): pKi 5.04; enzyme
- CA2 (carbonic anhydrase 2): pKi 5.21; enzyme
- CA12 (carbonic anhydrase 12): pKi 5.39; enzyme
- ALOX5AP (arachidonate 5-lipoxygenase activating protein): pIC50 4.36; cytosolic other
- CA3 (carbonic anhydrase 3): pKi 5.15; enzyme
- NR1I3 (nuclear receptor subfamily 1 group I member 3): nuclear hormone receptor
- CA14 (carbonic anhydrase 14): pKi 4.97; enzyme
